Organism: Xenopus tropicalis
Source: Alliance of Genome Resources disease annotations
Evidence codes: IEA electronic annotation

Associated genes (2):
- acadvl: implicated via orthology, IEA based on ACADVL (Hsa), Acadvl (Mmu)
- acadl: implicated via orthology, IEA based on Acadl (Mmu)

Disease: very long chain acyl-CoA dehydrogenase deficiency
A lipid metabolism disorder that is characterized by deficiency of the enzyme very long chain acyl-CoA dehydrogenase that results in the inability to convert very long chain fatty acids.
Identifier: DOID:0080155
Synonyms: ACADVL; ACADVLD; ACADVL-RELATED DISORDER; deficiency of very long-chain Acyl-CoA dehydrogenase; very long-chain Acyl Coenzyme A dehydrogenase deficiency; VLCAD-C
Parent terms: is a muscular disease; is a lipid metabolism disorder; is a mitochondrial metabolism disease
